# Carotid Artery Thrombosis

Organism: Homo sapiens
Source: Enrichr library DisGeNET
Set type: genes associated with a disease
Resource: https://www.disgenet.org

Genes (15):
ITGB3, APLP2, P2RY12, KLKB1, STXBP5, DDAH1, PARD3, ITGA2B, SOD1, F2RL2, NR1I2, AKT3, SERPIND1, CD36, JTB
